Organism: Mus musculus
Source: Mouse Genome Informatics, Mammalian Phenotype annotations of single-gene genotypes

Genes whose perturbation gives this phenotype (18):
- Arel1 (apoptosis resistant E3 ubiquitin protein ligase 1): Arel1<em1Bbc>/Arel1<em1Bbc> PMID:31578312; Arel1<em1Bbc>/Arel1<+> PMID:31578312
- Atm (ataxia telangiectasia mutated): Atm<m1Btlr>/Atm<m1Btlr>
- Card11 (caspase recruitment domain family, member 11): Card11<m8Btlr>/Card11<m8Btlr>
- Dck (deoxycytidine kinase): Dck<m1Btlr>/Dck<m1Btlr>
- Dclre1c (DNA cross-link repair 1C): Dclre1c<m1Btlr>/Dclre1c<m1Btlr>
- Dock2 (dedicator of cyto-kinesis 2): Dock2<m6Btlr>/Dock2<m6Btlr>
- Jak3 (Janus kinase 3): Jak3<m1Btlr>/Jak3<m1Btlr>; Jak3<m8Btlr>/Jak3<m8Btlr>
- Lepr (leptin receptor): Lepr<m7Btlr>/Lepr<m7Btlr>
- Pik3cd (phosphatidylinositol-4,5-bisphosphate 3-kinase catalytic subunit delta): Pik3cd<m2Btlr>/Pik3cd<m2Btlr>; Pik3cd<m2Btlr>/Pik3cd<+>
- Ppp3cb (protein phosphatase 3, catalytic subunit, beta isoform): Ppp3cb<m2Btlr>/Ppp3cb<m2Btlr>
- Prkcb (protein kinase C, beta): Prkcb<M2Btlr>/Prkcb<M2Btlr>; Prkcb<M2Btlr>/Prkcb<+>; Prkcb<M3Btlr>/Prkcb<M3Btlr>; 1 more
- Rac2 (Rac family small GTPase 2): Rac2<m3Btlr>/Rac2<m3Btlr>
- Rel (Rel proto-oncogene, NFKB subunit): Rel<M1Btlr>/Rel<M1Btlr>; Rel<M1Btlr>/Rel<+>
- Rorc (RAR-related orphan receptor gamma): Rorc<m2Btlr>/Rorc<m2Btlr>; Rorc<m3Btlr>/Rorc<m3Btlr>
- Sell (selectin, lymphocyte): Sell<m2Btlr>/Sell<m2Btlr>
- Slfn2 (schlafen 2): Slfn2<m2Btlr>/Slfn2<m2Btlr>
- Sppl2a (signal peptide peptidase like 2A): Sppl2a<m1Btlr>/Sppl2a<m1Btlr>; Sppl2a<m2Btlr>/Sppl2a<m2Btlr>
- Traf3 (TNF receptor-associated factor 3): Traf3<m2Btlr>/Traf3<m2Btlr>

Phenotype: decreased response to antigen
decreased or weak immune response after exposure to an antigen
Identifier: MP:0020001
Parent terms: is a abnormal response to antigen
